Organism: Homo sapiens
Source: Rat Genome Database disease ontology annotations
Evidence codes: IAGP association of genotype and phenotype

Genes annotated directly (1):
- TWIST2 (twist family bHLH transcription factor 2): IAGP from ClinVar; IAGP from OMIM

Disease: Focal Facial Dermal Dysplasia 3
Identifier: DOID:9003398
Synonyms: Bitemporal forceps marks syndrome; Facial Ectodermal Dysplasia; FFDD3; Focal Facial Dermal Dysplasia 3, Setleis Type; Focal facial dermal dysplasia type 2; Focal Facial Dermal Dysplasia, Type II
Parent terms: is a Focal Facial Dermal Dysplasia
